# lymphocyte proliferation

Organism: Xenopus tropicalis
Source: Gene Ontology annotations
Aspect: biological process
Evidence codes: IBA biological aspect of ancestor

The expansion of a lymphocyte population by cell division.

Genes annotated directly (1):
- hells (helicase, lymphoid specific): involved in, IBA

Further genes annotated to more specific terms (3):
- cd19 (CD19 molecule)
- cd40lg (CD40 ligand (TNF superfamily, member 5, hyper-IgM syndrome))
- ebi3 (Epstein-Barr virus induced 3)

Identifier: GO:0046651
Parent terms: is a mononuclear cell proliferation; is a lymphocyte activation
Child terms with annotated genes: T cell proliferation (1); B cell proliferation (2)
